Organism: Mus musculus
Source: MSigDB 2026.2.Mm, Mammalian Phenotype Ontology

Members (10):
- Cep63 (centrosomal protein 63)
- Ctsd (cathepsin D)
- Hexb (hexosaminidase B)
- Icmt (isoprenylcysteine carboxyl methyltransferase)
- Lig4 (ligase IV, DNA, ATP-dependent)
- Mad2l2 (MAD2 mitotic arrest deficient-like 2)
- Pole4 (polymerase (DNA-directed), epsilon 4 (p12 subunit))
- Pou1f1 (POU domain, class 1, transcription factor 1)
- Vac14 (Vac14 homolog (S. cerevisiae))
- Wdr62 (WD repeat domain 62)

Gene set: MP_INCREASED_FOREBRAIN_APOPTOSIS
increase in the number of cells of the forebrain undergoing programmed cell death
Exact source: MP:0012504
